# WP98 Prostaglandin Synthesis and Regulation

Organism: Homo sapiens
Source: miEAA, miRWalk Pathways mature

microRNAs (64):
- hsa-let-7a-5p
- hsa-let-7b-5p
- hsa-let-7c-5p
- hsa-let-7e-5p
- hsa-miR-1-3p
- hsa-miR-100-5p
- hsa-miR-101-3p
- hsa-miR-10a-5p
- hsa-miR-124-3p
- hsa-miR-128-3p
- hsa-miR-1301-3p
- hsa-miR-132-3p
- hsa-miR-137-3p
- hsa-miR-143-3p
- hsa-miR-146b-5p
- hsa-miR-148b-3p
- hsa-miR-149-5p
- hsa-miR-155-5p
- hsa-miR-16-5p
- hsa-miR-17-5p
- hsa-miR-181a-5p
- hsa-miR-186-5p
- hsa-miR-18a-3p
- hsa-miR-1908-5p
- hsa-miR-193b-3p
- hsa-miR-196a-5p
- hsa-miR-196b-5p
- hsa-miR-199a-5p
- hsa-miR-200c-3p
- hsa-miR-203a-3p
- hsa-miR-21-5p
- hsa-miR-224-5p
- hsa-miR-23b-3p
- hsa-miR-26a-5p
- hsa-miR-26b-5p
- hsa-miR-27b-3p
- hsa-miR-28-3p
- hsa-miR-296-3p
- hsa-miR-30a-5p
- hsa-miR-320a-3p
- hsa-miR-320c
- hsa-miR-324-5p
- hsa-miR-330-5p
- hsa-miR-335-5p
- hsa-miR-34a-5p
- hsa-miR-361-5p
- hsa-miR-378a-5p
- hsa-miR-3934-5p
- hsa-miR-423-5p
- hsa-miR-449c-5p
- hsa-miR-484
- hsa-miR-550a-5p
- hsa-miR-615-3p
- hsa-miR-652-3p
- hsa-miR-708-5p
- hsa-miR-744-5p
- hsa-miR-760
- hsa-miR-766-3p
- hsa-miR-769-3p
- hsa-miR-877-3p
- hsa-miR-92a-3p
- hsa-miR-92b-3p
- hsa-miR-99a-5p
- hsa-miR-99b-3p
